# aminobutyraldehyde dehydrogenase (NAD+) activity

Organism: Gallus gallus
Source: Gene Ontology annotations
Aspect: molecular function
Evidence codes: IBA biological aspect of ancestor; IEA electronic annotation; ISS sequence or structural similarity

Catalysis of the reaction: 4-aminobutanal + NAD+ + H2O = 4-aminobutanoate + NADH + 2 H+.

Genes annotated directly (2):
- ALDH9A1 (aldehyde dehydrogenase 9 family member A1): enables, IBA; IEA
- ALDH1A1 (aldehyde dehydrogenase 1 family member A1): enables, IEA; ISS

Identifier: GO:0019145
Parent terms: is a aldehyde dehydrogenase (NAD+) activity
